forebrain neuron fate commitment
Homo sapiens, miEAA, miRPathDB GO Biological process mature

microRNAs (1):
hsa-miR-203a-3p
